Organism: Mus musculus
Source: Enrichr library MGI Mammalian Phenotype 2017
Set type: genes associated with a phenotype

Genes (101):
Fgf23 Lyn Cd2ap Ptpro Itga1 Aga Ptgs2 Zfp950 Tal1 Bcr Col17a1 Lepr Col18a1 Nfe2l2 Gusb THUMPD3-AS1 Ccr1 Fcgr2b Mgp Cdkn1c Tusc2 Crim1 INS Kit Invs
Slc3a1 Gas6 Zfp36 REN Lzts2 Nr3c2 Esrrg Uox Nckap1l Uros Bcl2l11 Gata5 Bcam a Xdh Stag1 Ager Agt Arid5b Ret Mgat5 Pex13 Fas Hp Sirt1
Lcat Ace Bhlhe40 Bdkrb2 Cfh Zdhhc13 Tns1 Apoe Wt1 Cyp19a1 Igf2bp1 Asl Mir192 Sgpl1 Bmp7 Gpr4 Ido1 Pdgfrb Nphs2 Comt Bcl2 Kirrel1 Lmx1b Col4a5 Lamc1
Nos3 Actn4 Rrm2b Ift172 Lgmn Rasgrp1 Mas1 Cfi C1galt1 Col4a3 Nphs1 Bmp4 Tns2 Foxc2 Pdgfb Gstk1 Fras1 Notch2 Tiparp Serpine1 Fbln1 Glb1 Pik3c2a Man2a1 Ccr2
Tie1

Gene set: MP:0005325 abnormal renal glomerulus morphology
